chromosome 3q29 microdeletion syndrome
Danio rerio, Alliance of Genome Resources disease annotations

A chromosomal deletion syndrome that has material basis in deletion of the chromosome 3q29 region.

Identifier: DOID:0060419
Synonyms: 3q29 recurrent deletion; 3q subtelomere deletion syndrome; 3qter deletion; microdeletion 3q29 syndrome
Parent terms: is a chromosomal deletion syndrome; is a intellectual disability; is a Developmental Disabilities
Evidence codes: IEA electronic annotation

Associated genes (14):
- bdh1 (3-hydroxybutyrate dehydrogenase 1): implicated via orthology, IEA based on CG8888 (Dme)
- dlg1a (discs large MAGUK scaffold protein 1a): implicated via orthology, IEA based on dlg1 (Dme)
- dlg1b (discs large MAGUK scaffold protein 1b): implicated via orthology, IEA based on dlg1 (Dme)
- dlg2 (discs large MAGUK scaffold protein 2): implicated via orthology, IEA based on dlg1 (Dme)
- dlg3 (discs large MAGUK scaffold protein 3): implicated via orthology, IEA based on dlg1 (Dme)
- dlg4b (discs large MAGUK scaffold protein 4b): implicated via orthology, IEA based on dlg1 (Dme)
- fbxo45 (F-box protein 45): implicated via orthology, IEA based on Fsn (Dme)
- meltf (melanotransferrin): implicated via orthology, IEA based on Tsf2 (Dme)
- ncbp2 (nuclear cap binding protein subunit 2): implicated via orthology, IEA based on Cbp20 (Dme)
- otomp (otolith matrix protein): implicated via orthology, IEA based on Tsf2 (Dme)
- si:dkey-16n15.6 (si:dkey-16n15.6): implicated via orthology, IEA based on CG6836 (Dme)
- slc51a (solute carrier family 51 member A): implicated via orthology, IEA based on CG6836 (Dme)
- sxph (saxiphilin): implicated via orthology, IEA based on Tsf2 (Dme)
- zgc:113142 (zgc:113142): implicated via orthology, IEA based on CG8888 (Dme)
